BORCS8-MEF2B (BORCS8-MEF2B readthrough)
Homo sapiens, ChEA3 tissue library, hematopoietic

Content: genes co-expressed with the factor in samples of this tissue

Co-expressed genes (300):
LINC03043, SSX8P, RPL27AP, MTND2P38, ANKRD26P1, LRRTM3, MTCYBP16, MTND4P24, RP11-154D3.1, RP11-51L5.3, RP11-298C3.2, RP11-378J18.6, RPL6P27, RP11-193F5.4, CABP1, CRYBB1, DGCR6, CTD-2593A12.3, RP11-429P3.2, COX4I1P2, MTCO3P22, ARSI, MTND2P5, CLIC1P1, AGGF1P1,
RP11-703I16.3, TRGV4, CLMB, RPL7P12, RALGAPA1P1, PHB1P5, AC004893.10, SMARCD2, NACAP6, HS1BP3, RP11-17P16.2, EEF1GP1, ADNP2, PELP1, KCNJ10, TNFRSF11B, CD226, RPL24P8, MTND4P35, OXLD1, AL162151.3, RP5-827C21.1, RP11-334A14.2, MTND3P25, MTND5P11,
MTCYBP18, RP11-352E6.2, RP11-389O22.4, RP11-760D2.13, HS6ST3, FKBPL, MTCO2P12, ERBB3, PPP1R37, MTATP6P2, GET4, HYI, RP11-846F4.6, FBXO8, MTCYBP4, SERF1B, GNL3LP1, RP11-461G12.2, RPS20P14, TMEM236, HEATR5B, LCN10, ZNF28, ZFTRAF1, SULF2,
WDR82P2, CELSR1, ABCA1, GP1BB, OR3D1P, ZNF787, FOXO1B, CARMIL2, RP11-1113L8.6, RP11-673C5.1, ADGRF5, RP11-573C10.1, HLA-DPB1, NOP53, DPH1, ZGRF1, PHB1P6, MTATP8P1, KIF5B, AC008759.1, ZNF335, FHIT, PRPF18, ETF1P2, SLC22A9,
ITPRIP, LDLR, ENOPH1, GLI4, AC026248.1, RILPL1, UBE2W, MTATP8P2, TLCD3B, FOXO1, ERP27, ORMDL1, RP11-409K20.7, CLSTN3, ARFGAP1, AKT1S1, RP11-438J1.1, MTRNR2L2, MTND4P12, SLC25A6P4, VEZT, RP11-10G12.2, RPS29P24, RPL36P19, PNPLA2,
SP3P, OSTCP6, DNAAF10, RHOT2, PKN1, PCDH20, F8A1, DNAJB5P1, BCO1, HMGB3P9, RLIMP1, AC005102.1, LSP1P3, KRTAP19-1, NUS1P4, MTCO3P12, AC004461.4, SLIT1, PKMYT1, CH17-262O2.1, ASCL2, GTPBP2, GNAS, ZNF703, LRRC24,
RP4-597J3.1, RAB11FIP2, NEU3, RNASEH2B, NFU1P1, AC011225.1, CYCSP46, UPF3AP3, RHBDL1, CROCCP2, RP11-111F5.2, ANAPC2, DCAF15, MTRNR2L3, SHLD1, MBD6, FBRS, COA8, HSBP1P1, SEMA6A, NUB1, PNPLA6, RALY, DNM2, RP11-341G5.2,
FURIN, AL772307.1, GNB2, CLASRP, RPS6KA4, MCF2, LRCH4, NALF1, PBX2, SH2B1, FUS, CHTF8, SBNO2, AL136097.1, INPPL1, CCDC9B, CIC, SPI1, NDUFB5, USF2, PPP1R9B, TSC22D4, CTD-2244C20.1, C15orf40, MTND5P10,
GRK2, NDOR1, HDAC5, RNF130, RP11-757H14.2, FMNL1, RNF166, RP11-169E6.3, ARHGAP45, ARHGEF1, NDFIP1P1, ENDOU, TMEM259, MAN2B2, NIT2, HFE, TEPSIN, IL11RA, MAPKAPK2, KXD1, VAMP2, SEC16A, UBC, UBALD2, ARRB2,
GIMD1, ZBTB7B, INTS3, PGAP6, GMIP, REXO1, SLIT3, AP000362.1, TACC3, THUMPD1, TSPAN7, CLCN7, EFHD2, CHMP1A, WAS, MZT1P1, LRIG1, POLL, MYO1F, STRN4, PPIAP26, ARL8A, SP3, ARHGDIA, DHX34,
PARP10, CHMP4B, UBALD1, FYB1, SUN2, NBEAL2, ST8SIA1, HDAC10, RNF113A, NPHP4, GJC2, RP11-274B21.5, PPP1R12C, GOLGA6L16P, PCBP1, GDF9, DXO, AP5S1, NEURL4, CHPF2, DGKZ, KMT2D, MTRNR2L7, GPX1P2, IKBKGP1,
AC093162.5, ZNF510, SDF4, ZNF598, MARK2, ARHGAP4, GRK6, WDR82, ADCYAP1R1, RAB5C, EEF1A1P16, GUSB, PITPNM1, PREX1, INSYN1, SH3BP1, ZNF865, RP11-958N24.1, TCIRG1, MORC2, DVL1, TUFM, LMF2, MTERF4, FAM218A
